Organism: Homo sapiens
Source: miEAA, HMDD precursor

microRNAs (1):
hsa-mir-126

microRNA set: Coxsackievirus Infection
